Organism: Mus musculus (genes given as human orthologs)
Source: Harmonizome dataset Allen Brain Atlas Adult Mouse Brain Tissue Gene Expression Profiles
Set type: tissue
Association: gene-tissue associations by differential expression of gene across tissues
Measurement: gene expression by in situ hybridization

High expression (1646):
RPL19, SCNN1A, VIL1, SST, LRPAP1, CITED1, ODAD1, ITGAM, NPY, ZFYVE19, VSIR, DIO2, PLAC8L1, MMAA, TXNDC5, CIAO1, MKLN1, AGER, SERPINA3, SSU72, CSTA, PLXNC1, NIPAL2, AGRP, DYNC2I1,
FZD8, OR4N5, SDC4, RPS12, TP53RK, DERL2, ZNF410, PLAGL1, STAT3, KCTD14, RPS11, NAA80, SLIT2, TLE2, STX16, SLC6A6, CHD2, NXN, RPL37A, RFX7, RPL18A, AIMP2, BNC1, ANKRD10, GDPD2,
GPR85, IL17RE, UBASH3A, C11orf91, PARP12, MAEL, RPS19, STAT1, EPB41L2, INTS8, DCLRE1B, MTM1, CFAP418, SLC68A1, SSR1, LZTFL1, ARHGAP36, LRTM1, SMG9, TAF9B, TEX9, DNAH1, WDR81, ASB4, HACD4,
C2orf68, TMC8, ACER3, MRGPRX2, TMEM176B, ASB6, XBP1, HYAL4, ISL1, POFUT2, POLQ, TTC4, PDIA3, SCNN1G, ZPBP, CLBA1, SSBP4, ZFAND6, ATF7, PCDHB16, RSRC1, RIPK3, ADGRL2, TMLHE, CRYGD,
MACROH2A1, HES7, PRKN, TRIR, RPS16, SGPP1, BAZ2B, MANSC1, SFXN1, CUL7, APOBEC3B, CBX5, RNH1, RHBDD2, RPS10, ZHX3, AMFR, TERF1, EPYC, PELO, NPDC1, EPCAM, LAD1, NT5DC2, BIRC5,
TOMM6, MAP6D1, SSR2, CD9, ZMYM4, SFT2D2, CD200, DOCK7, MTERF3, TAPBPL, WASHC4, MMP15, FUNDC1, RABL2A, UFSP1, RPS25, ZNF250, ZNF205, RNASE9, ZNF565, VASH1, PARP8, RPN1, RPS6KA6, CHORDC1,
ACADS, FRZB, HDGF, PSMD4, DONSON, SLC26A8, LRRD1, DLX1, MLC1, COL6A2, RFC5, HSPB7, UNC45A, RAX, GCA, F8, EP300, NFKB1, PHTF2, TRAPPC6B, TXNDC11, BTNL2, GSTZ1, TMEM9B, POU2AF1,
EPM2AIP1, SLC35A1, TSN, FZD5, C4orf51, ACADVL, CA8, C19orf53, EFNA5, SURF4, RPGR, SETD5, SOX12, SNX9, P4HA2, ZNF8, CDC25C, LRP5, CD63, EXOSC10, RPL4, CD4, SLC25A32, BSX, ANKRD6,
OTP, NUP210, SLC5A9, CYP4F22, RPL8, CCDC15, MAGEL2, PTBP1, TIMP2, SEC61B, RAN, GTF2I, CFD, SAP18, ATG16L2, PSMB4, RPS26, MSI1, GDF9, CGA, CAMK2G, COL4A3, RNPC3, CFAP410, WASHC1,
EYA1, SLC5A3, TSPAN6, IL17RC, C14orf180, NPY1R, RPL35, RIC1, MCRIP2, FBXO8, TMEM67, OPN4, TSR3, TMEM185B, BLK, GCK, EXOSC2, CRLF2, SRSF2, LIN54, KCNE4, GCC1, PCDHB14, CERS5, SIX3,
DKK1, AFF4, TMEM175, EPPIN, STX3, TRAF5, MAN1B1, GPX3, KCNK13, OSGEP, PLXNB2, PDGFC, CDKN2C, SENP7, MSTO1, ZNF551, BCL3, RBM4, NYNRIN, BIRC6, GGCX, UTF1, SRP14, SLX9, RYBP,
SPINK5, SLC71A2, UBXN2A, USP37, XRCC2, ZDBF2, OAF, RPL23, CLCC1, RARA, CHFR, MEOX2, PCDHGA12, CRYZ, SLC33A1, IFT52, RCAN1, TMEM176A, PP2D1, PAPOLA, MAFK, S100A6, ALPK1, PPOX, EIF4A3,
OMP, TCTA, DDX55, IKBKB, MIOX, PDGFD, TAS2R40, ENKUR, GJB5, RBM39, SLC3A1, RABEP2, ITK, MYCBPAP, PRELP, RIMBP2, NUBP2, THOC3, YJU2, CMPK1, GOLPH3L, TTYH1, SHROOM1, ZNF22, HM13,
SESN3, CAAP1, SSH3, RPS2, RANGAP1, MARCHF8, PCSK1N, DPM3, SPRY1, TNRC6A, RHEBL1, SNRPD3, ERP29, REPS1, COQ4, LDB1, ZFAND5, SPIDR, P3H1, WDR77, ABHD16A, DNAJB12, SCRG1, ZBTB37, NAA60,
SLC17A9, DCAF10, CFLAR, DENND3, C1orf54, EPHB4, NOTO, COPZ1, PRR14, TTC8, IL17B, TNXB, ESYT3, UNC5B, KDM5A, GNAZ, LIAS, OAS3, ZMAT5, C14orf119, NKAIN4, LEPR, RFX1, METTL8, LCA5L,
DNAJC11, KRT17, CST11, TUB, CTSV, CCDC77, RFC3, FSCN3, ART5, GDF15, CAMK1G, SLC35B2, RPS28, NOP58, SRD5A1, RBM12B, ADAT1, IL4, LSM14A, RIN2, TOR1A, GNAS, TSPAN3, LRP2, ADCY6,
HES1, AGPAT5, HOOK3, FADS1, NCOA4, CRABP1, MTRF1L, OCSTAMP, SFSWAP, SSBP3, SEC61G, DNAJC17, TMED3, ABCA13, ALG2, TRAPPC2L, THAP1, RPS7, CLCA1, HIGD1A, EBF2, ILF3, LRRC18, ANAPC4, CRYBB1,
PLCD1, IGSF1, CALR3, GABRQ, EPHB3, QNG1, ENKD1, GPR156, DUOXA1, CIAO3, LRCH2, ME2, DCPS, RNPS1, LYPD3, LRRC45, GRB10, N4BP2, ADAM29, GDPD3, BCAN, GNB1L, MAP3K20, STXBP2, CTNS,
RNASE10, IFT81, CDH2, VKORC1, WNT8A, POPDC1, ADAT2, POLD2, BMP15, SBNO1, ISLR, SFI1, FMO1, HNF1B, FSCN2, FKBP10, PARP10, TNS3, GTSE1, GALM, TTLL9, MPPED2, NMU, ZNF580, TRMT2A,
TOR1B, PLA2G6, CD300C, ARL6, DUS4L, KLHL10, PDIK1L, METAP1D, PARP4, METAP2, ARRDC1, DHRS11, AKAP8, USE1, USP53, CTF1, IL13RA1, SCN11A, NDN, FAM53A, TMEM209, SBNO2, AARSD1, MUSTN1, FGF23,
DRC1, PCNX4, PHF21A, POMC, LIN7C, IRX4, MBD6, TREX1, SOD1, RPS15A, TP53BP1, MC3R, GPANK1, ADI1, SIX5, AQP9, CRTC3, KDM4C, IP6K2, SOX11, PMPCA, ZNF567, LOC101929469, BRD8, NSMCE1,
PRG2, GPRASP3, SLC15A2, AATF, XPO4, NUP205, APOC2, GNL2, FCHO2, DND1, PMVK, GPC3, LIME1, SLMAP, DMWD, RNF139, RPL26, KCNE3, LONP2, ZNF764, FLT1, LBX1, NAA15, SDC2, ZMYM3,
RYR3, AQP5, RALGAPB, KIF12, CLEC12A, MIER2, UNC5D, LMF1, SUOX, HSD17B6, POU2F1, COL5A2, C19orf47, CNN2, ACTRT2, VMA22, GBP7, PLEKHN1, LRRC40, CD84, SPEF2, BCL2L10, ASF1B, EFHD1, RPL30,
ADISSP, HSD3B7, CFAP68, FCGR2A, MATK, FGFR3, TRIM25, RNF215, MYOM3, FCGR2B, CCDC18, B3GNT8, PARP9, NTRK2, TXNL4A, MYL6B, LOX, USP21, SCG2, UCP2, RALBP1, NUDCD2, STMN3, PPM1G, TEX11,
NAGPA, MTERF4, CDX2, ESR1, ACP2, OLFML2B, DUOX1, WBP1, RPS21, ZFAND2B, TIMCC, AMIGO2, MND1, HERC1, ACOT12, SH3PXD2B, FST, GML, ETS2, ISYNA1, EXOSC5, GATC, TRIM27, ETV4, DLX2,
STAT5B, SLC33A2, OPN1LW, MIA2, SLC38A7, SUGP2, VN1R4, LAMA4, MALL, TOM1L1, CCDC59, PLK4, KRT31, KIAA1328, STMN4, CYP26A1, FRRS1, ITM2B, RCC1, KCNV2, SHISA2, SYTL4, SCARF1, CMBL, NFKBIL1,
PXN, MRPS23, SLC22A13, HSPA2, TIPIN, TOM1, ATAT1, HSD17B10, SLC35D2, CRIP1, GSX1, TCEA2, PDILT, E2F3, LY6D, FCER1G, ACCS, IFT46, DAPL1, GC, RPL21, PELI3, PWWP3B, PLAC1, EPB41L5,
ADAMTS1, LMO7, PECR, S100PBP, IL5, MAN2C1, KLHL5, REXO2, POU2F2, IFT172, MRGPRD, ARPC1B, ETV6, C1QB, APPBP2, CCDC80, ADCY3, CHST7, SHBG, MYEF2, POLR2D, RER1, CCL17, RNF170, DNM2,
SPINT2, SFRP2, TIMP3, B3GAT3, RALGPS2, CASP2, ARMCX3, IRAK1, NDUFV3, CCDC106, ABHD14B, SGSM1, RGS9BP, FBLIM1, CLYBL, SMC1B, PCSK1, SSR3, AS3MT, PTS, SF3A1, ILK, GCLC, CRY1, GPR101,
CLPSL2, KRT84, PEX12, TRIM28, ZNF444, MCFD2, PLEKHG6, PDE9A, RNF144B, SZT2, RPS6KL1, FRAT1, ETFB, DCBLD1, FAM149B1, MTMR10, RBBP6, ZNF43, ECI2, ZBP1, SMCO1, CANX, KEAP1, GPR174, PTPRO,
SCAMP4, TMEM263, ANAPC5, CARTPT, N4BP2L2, OR52L1, VMAC, SMIM14, FOXJ3, EPHX3, CPA1, CNIH3, ZNF426, UPK1B, OSTC, SARNP, TOP2B, UHRF1, RAB24, FRG1, GJB2, KLF4, MYO10, FGG, ZC3H12D,
NUDT11, TNRC6B, ITGB1, MS4A7, RSU1, PPM1M, SRCAP, CYP1A1, EEF1B2, TMEM164, MTMR6, ALDH1L2, LRRC71, PALLD, CHSY1, DEGS2, TTLL6, SERPINB12, NAE1, RFX3, CD96, LSM12, CIZ1, EEF1A1, MTCL3,
CMTM8, ERLIN2, PSMG3, IL20RB, EARS2, ABHD4, DPEP1, NUP58, NUP43, IGFBPL1, FAM178B, PPP1R16A, GPR171, B3GALNT1, IDO1, G3BP1, CCDC127, IFT27, MRPL18, GDPD4, PHYH, CANT1, TSPAN10, TMEM222, GUCY2C,
FCER2, CST7, GSTM4, DLX5, C19orf44, CCR10, KCNA5, COX17, UBE3A, OR13J1, KCTD9, ITGB3, ARMC10, PPIH, TXNDC9, NUF2, MIER3, LOC102723899, MMS19, LGALS12, SUPT6H, PDE6H, ABCB7, PIEZO2, GPX6,
MGAT1, PTGER3, TRIM63, PSME1, APLNR, SEMA4G, TMEM171, ATIC, SPTLC3, TBC1D21, TUT1, LTC4S, HABP2, SERPINA1, GPC4, TCP1, ACTC1, WDR27, BSG, SOX14, EMG1, CLIC1, SLC7A1, RHBDL1, DRAM1,
PIK3R4, SWI5, RAD54B, PRKRIP1, ERGIC1, F10, LMNA, SMARCA1, NR1D1, ZCCHC9, CMTM4, PGR, MFSD2A, TRAFD1, ELOF1, N4BP1, CTDSP1, KRTCAP3, ZCCHC8, MACO1, PDLIM7, PTAFR, MATN4, DUSP26, HEPHL1,
ADH5, ITM2C, SLC26A2, ATOH1, TMEM9, SMTN, GHRHR, NPR2, HADH, LEFTY1, RNF208, CENPO, MCEE, GPS1, DPT, ATP6AP1, DCTD, ELOVL3, CD109, PAFAH1B2, CPA5, CREB5, EIF5, PSMG2, HAUS8,
LYRM2, KCNC4, CPSF3, REG3G, CETN3, HAX1, AKR7A2, NR3C1, UBE2A, ATAD1, PDYN, ASB15, RP1L1, SSTR1, SLC38A5, TMEM160, RNPEP, PSMD14, GNL1, RGS14, CAND2, EDEM1, FHL5, SVBP, BRD3,
DYRK1A, HESX1, CFL2, MBNL3, DUSP12, TNFSF13B, FBXL5, JUND, GPAT4, TRIM56, ZBTB48, KLRB1, ANGPTL7, OR9Q1, ATE1, FAM89B, SIRT5, NR4A2, PRMT6, ERBB2, KIDINS220, VWA3A, SLC19A2, RESP18, MAP3K19,
SRGAP3, NYX, HNMT, PKN2, PES1, EVL, DNTT, TSPOAP1, DDX11, LAG3, HES2, AAR2, BUB1, ZFP82, HSPB8, RPS6, ZPR1, SERPINB9, BIRC3, TRANK1, FAM220A, ACSS1, KLHDC8B, AFM, IL1R2,
PRPF3, CSPG5, SMARCD3, MUC15, F3, MDFI, RPAP3, CIC, FBXO32, TXNRD2, MAP3K21, LAMB2, MRPS34, EMC9, NRM, POLR1D, RACK1, ARF6, MARVELD1, SFPQ, ESRP1, NIT2, GREB1, ITGB7, SLC5A11,
DYNC2H1, ING5, TNIP3, GET4, P3H4, AVPR1A, NIPSNAP3A, EGF, IZUMO3, SLC35E4, TMEM97, CDK20, TNFRSF19, ATF3, FAM20B, LRRC43, GLRA3, IL1RAPL1, UGT2B28, TRMU, USB1, LY86, CISD2, SERPING1, SECTM1,
MARCKSL1, TMEM218, HNRNPU, KIFC2, PIGP, HSF2, RBP4, CCNB1, IFNGR1, PDPN, GPC6, MICAL3, ANKRD61, PRPF18, CBR1, LHFPL1, SLC25A35, STRA8, ZNRD2, COX7A2L, FGF14, PPCDC, HEMGN, ETS1, SLC6A19,
C4orf17, TIGD3, FAM90A1, KTI12, MTX1, OXA1L, SH2D1A, MSN, SPTSSA, MPEG1, FXYD1, NFYC, BMAL1, SPMAP2L, SCN10A, NXT1, METTL25B, PAFAH2, SCARB2, WDR46, SP110, UBR1, KLF11, FERMT2, CCDC122,
MED9, RTL1, RPL5, NRG4, AKR1D1, LRRC8D, AADAC, ARL10, IL21, ARR3, MOGAT1, UGP2, JUN, TMEM150A, PCSK9, DGKA, MAGEB16, MYL12B, MTMR4, KRI1, OR4D6, TMEM107, PGLYRP2, BTBD16, COQ8B,
RGS2, SNU13, IL2RB, KISS1, FKBP9, GPT, NAGA, ITIH3, SH3KBP1, SNAPC2, TM4SF4, MATCAP1, PLEK2, MAML3, KDM4B, VRK2, SHH, SGCZ, ISG15, CSF3R, PELI1, CIMAP1D, ZBTB20, FAM32A, SEZ6L,
SNRNP70, DENND1A, SYNPO2L, OPRL1, MPZL2, LZTR1, TUBG2, ATP6V1C1, DNAJB4, USP43, DNAJC19, ABHD5, FLYWCH2, ALDH9A1, PLIN5, RPL17, ACTR2, STN1, TPP1, ACTL7B, TAC3, GARNL3, ITLN1, LENEP, MORF4L2,
FLNA, CMSS1, JUNB, KDM5B, PCDHGA6, C16orf54, CAPNS1, IRGC, EGFL6, GPR35, TSLIG3A, HOXD10, HNF4A, LMTK3, UTS2, SLC2A10, CDHR2, ZFP64, EMC3, RPS3, H2BC10, SAMSN1, RNF213, NCSTN, MEST,
KLK3, ADCK5, TMEM144, IRF1, RUMY1, TOR2A, MTHFR, RNF40, NAPEPLD, BID, DVL1, STX19, NLE1, SLC4A1, PTH, MOSMO, FAR1, CAPN10, CDC14A, DAPK2, HDAC6, ENTREP1, TESPA1, SDS, PKIA,
KIF18A, SLC67A1, CCN4, TAF4, RRH, PLEKHF2, MEI1, STAB1, HEMK1, TSLIG2, FBXO2, PPP2R2B, ERP44, EPCIP, TMEM53, REEP5, ARL16, NADSYN1, CCDC82, FAM219B, DZIP3, MOV10, RFC4, BDKRB1, RPS6KA2,
ATP10A, FANCB, RLBP1, MRPS5, BNIP2, FHIT, SDCBP2, C1orf53, IMPG1, C3orf38, PRDX6, ADCY5, HOXB13, SGMS1, LIX1, REST, SGSM2, SIRT4, DHRS7, ELL, TMPRSS11A, ARHGDIA, TNFAIP2, BARHL2, MARCHF4,
RFXANK, RETN, FZD10, PTX4, CSNK2A1, RABAC1, DRAP1, EPB41L4A, TMEM79, AGPAT2, CFAP58, MCM7, AQP3, TNFRSF12A, KPTN, HNF4G, COMMD10, CLEC1A, CD5L, UBE2O, MTARC2, HCN3, ANGPT2, CD1D, MXD1,
NCAM1, SULT6B1, GINS3, KLHL36, LTBP4, XIRP1, RPL14, CCL25, RASSF9, EIF5A, SMS, DPP3, ANPEP, NEK3, KIF15, RAD51AP1, MPO, MATN1, TBL1X, DOCK11, ADPGK, NAA35, ADAM30, RNF138, SPON2,
ATG10, LMAN1L, MYOZ1, GPN3, TXNIP, RASSF6, WNT2B, LIF, MKRN1, GRIK4, ASTL, AMPD2, APOA2, GSTM2, CLN3, LAP3, MSL3, ACTN4, DYNLRB1, TRIM39, CMTM3, BAIAP2L2, CWC15, P2RY6, EIF3M,
PRNP, VWA2, ANGPTL4, POU2AF3, BRI3BP, PSMA6, FASTKD5, SON, TMEM179B, RGS9, HSPE1, BEST2, IST1, GASK1B, TMC6, NUCB2, COL25A1, RCN2, SLA2, CD300LD, WWP2, SARDH, TPPP3, FAM162B, SH3TC2,
CMKLR2, PKIG, PLSCR4, SYT5, NIPSNAP1, PPP4C, PRPSAP2, GRIN2D, RPL37, CNN1, LRRC59, EAF2, BMAL2, TBC1D32, MTARC1, ANKS6, TRPC5, ENPP1, PTF1A, CLDN4, HAUS4, KERA, BEX3, C1QTNF2, NEU2,
RPAP1, PRR5, PACRGL, FABP5, CHTF18, FZD2, MSRB2, FANCE, NRSN1, KLHL18, NME8, RREB1, MAGT1, CREBL2, IGFALS, SIX1, SDF4, GNB2, RBM14, CPED1, HUWE1, SEC11A, FUCA2, SGCE, WDR73,
MAP7D3, RPL27A, OR1S1, SAA2-SAA4, PRRC2C, IPO9, TFCP2, MARVELD3, MTF1, CCDC13, NUDT16, CFI, HMGCL, OR2B11, CELSR3, SLC35A4, PHAX, MEGF6, GLOD5, ERMAP, CALML4, ADGRV1, LANCL1, BTN1A1, THBS3,
FAT4, CD81, EPB41L4B, SLC2A4, PTPN1, GRIN3B, SREBF1, NCOR1, NR5A1, CHPF2, TPT1, MKI67, CTSS, LRRIQ4, SLC35B1, METTL6, GAL3ST4, NUDT1, MRPL24, RNF180, MORN2, GNG4, TSPAN31, PRSS41, CLDN23,
SMC5, UBR4, RBM47, APEH, PARD6G, ADAMTS6, TMPRSS11D, C11orf65, NAB2, NSMCE4A, KDM2A, CLDN12, CFAP44, PEAR1, GLB1, TMEM242, SLC67A2, GRM6, PACC1, CCNG1, SEPTIN5, NOP16, RPAP2, MIXL1, P2RY12,
ARID1A, SAXO1, CD86, DDX5, NIPAL1, SNX31, EMILIN2, MDC1, CCDC28B, SLC66A1, MYRFL, GRHL1, MCTP1, VPS50, ALDH2, TAT, GPN2, SREK1, AXL, DDX39B, CHRDL1, GRIP2, ITGB3BP, ARHGEF1, DNASE1L3,
LURAP1, RASSF1, AP1G2, HOXB6, TRA2B, ETF1, GET1, BARX2, TIFAB, SLCO1A2, ACOXL, ETFDH, CIB3, LHFPL2, CIMAP1C, C11orf58, MDK, TMEM220, EID2B, MATCAP2, MORN3, CDC73, HNRNPDL, CORO1C, CRABP2,
SELL, INTS3, SIX6, NCK2, OLFML1, CRELD2, RAB27A, GALNS, NDUFA2, FBXO43, CTSA, PSMG1, FARS2, LPAR5, INMT, ZBTB22, IL36A, MGARP, FOXA2, SPAM1, CHGA, FKBP3, EVI2B, AGPAT4, SNX33,
LY9, ZBTB14, PPEF2, U2AF2, LILRA5, NLRX1, HYAL1, GALNT11, PROZ, MFSD6L, OR2C1, HDC, PATZ1, EVA1C, PPP6R1, HTR3B, ALKBH3, WBP4, RBM4B, TMX1, CD38, NPHP3, TP53INP1, PAX9, ADGRE5,
UNC45B, NLRP5, ZNF394, CSTPP1, AP4M1, SMC6, ZSCAN22, CYP24A1, COG3, METTL21A, ENO4, BTG3, POMGNT2, METTL22, GIGYF2, RNMT, GTF2H2, IGFBP3, ATG3, TEX13A, VAT1, RNASET2, VPS37C, RHPN2, ATXN7L1,
GTF2H1, TENT5A, VILL, ARFGAP2, HPSE, ERAP1, METRN, USF2, PRKRA, TRIB3, BTC, KDM8, HOXB4, DDX49, TMBIM6, CHURC1, TMEM165, PFKFB2, CLRN1, ATP8B2, BET1L

Gene set: intermediate part of the arcuate nucleus
